Gene group: Integrase like retrotransposon derived
Species: Homo sapiens
Database: HGNC gene groups
Description: All genes in this group contain domains that are homologous to retroviral integrase proteins. References: PMID:26899828, PMID:28382966, PMID:23550032.
Identifier: HGNC group 2297
Parent terms: subgroup of Retrotransposon derived genes

Members (5):
GIN1, KRABD2, NYNRIN, SCAND3, ZBTB11
